Organism: Homo sapiens
Source: Harmonizome dataset DISEASES Text-mining Gene-Disease Association Evidence Scores
Set type: disease
Association: gene-disease associations from automated text-mining of biomedical literature
Measurement: association by text-mining

Genes (25):
KRT20 CDX2 LRP4 KRT7 MUC1 UPK3A PRIMA1 MUC2 MUC5B TP53 FSCN1 CHGA MUC6 AMACR KITLG SYP CMA1 HMGA2 ACP3 GATA3 KLK3 PCNA ZNF135 BCL2 HRAS

Gene set: glandular cystitis
